GO term: molybdopterin adenylyltransferase complex
Species: Arabidopsis thaliana
Database: Gene Ontology annotations
Description: A heterotetrameric protein complex which adenylates two molecules of the sulfur carrier subunit of the molybdopterin cofactor synthase using ATP as part of molybdopterin cofactor (Moco) biosynthesis. In E. coli the subunits are MoeB and MoaD; in human the subunits are MOCS3 and MOCS2A. Moco biosynthesis and its constituent molecules are evolutionarily conserved.
Identifier: GO:1990133
Synonyms: molybdopterin cofactor (Moco) biosynthesis adenylyltransferase complex; MPT adenylyltransferase complex
Parent terms: is a adenylyltransferase complex; part of cytosol
Aspect: cellular component
Evidence codes: IBA biological aspect of ancestor

Genes annotated directly (1):
- CNX7 (co-factor for nitrate, reductase and xanthine dehydrogenase 7): part of, IBA
